# GO0000303 response to superoxide

Organism: Homo sapiens
Source: miEAA, miRWalk GO mature

microRNAs (9):
hsa-miR-342-5p, hsa-miR-769-3p, hsa-miR-222-3p, hsa-miR-17-3p, hsa-miR-378a-3p, hsa-miR-197-3p, hsa-miR-30a-5p, hsa-miR-377-3p, hsa-miR-342-3p
